GO term: transmembrane receptor protein tyrosine kinase adaptor activity
Species: Gallus gallus
Database: Gene Ontology annotations
Description: The binding activity of a molecule that brings together a transmembrane receptor protein tyrosine kinase and one or more other molecules, permitting them to function in a coordinated way.
Identifier: GO:0005068
Synonyms: transmembrane receptor protein tyrosine kinase adaptor protein activity
Parent terms: is a signaling receptor complex adaptor activity; is a receptor tyrosine kinase binding
Aspect: molecular function
Evidence codes: IBA biological aspect of ancestor; IEA electronic annotation

Genes annotated directly (3):
- SHC1 (SHC adaptor protein 1): enables, IEA
- GRB2 (growth factor receptor bound protein 2): enables, IEA
- STAP1 (signal transducing adaptor family member 1): enables, IEA

Genes annotated directly: enables, IBA; IEA (6):
- GAB2 (GRB2 associated binding protein 2)
- TRADD (TNFRSF1A associated via death domain)
- DOK2 (docking protein 2)
- FRS2 (fibroblast growth factor receptor substrate 2)
- A0A8V0YJ50
- SH2B1 (SH2B adaptor protein 1)

Genes annotated directly: enables, IBA (4):
FRS3, IRS4, LOC107051846, SH2B3
